# response to growth factor

Organism: Xenopus laevis
Source: Gene Ontology annotations
Aspect: biological process
Evidence codes: ISS sequence or structural similarity

Any process that results in a change in state or activity of a cell or an organism (in terms of movement, secretion, enzyme production, gene expression, etc.) as a result of a growth factor stimulus.

Genes annotated directly (1):
- akt1.S (AKT serine/threonine kinase 1 S homeolog): acts upstream of or within, ISS

Further genes annotated to more specific terms (77):
acvr1.L, acvr1.S, ag1.S, akt1s1.L, akt1s1.S, appl1.L, appl1.S, appl2.L, bmp7.L, bmp7.S, bmpr2.S, crkl.L, crkl.S, dusp22.L, dusp22.S, dusp22a.L, dusp3.L, fgf1.L, fgf2.L, fgf3.L, fgf8.L, fgf9.S, fgfr1.L, fgfr2.L, fgfr2.S,
fgfr3.L, fgfr3.S, fgfr4.L, fgfr4.S, flrt3.S, foxf1.L, foxf1.S, foxh1.2.L, foxh1.L, garem1.S, gdf6.L, hes4.S, lif.L, ltbp1.L, ltbp1.S, map3k7.L, map3k7.S, myod1.S, ndnf.L, nlk.2.S, nrp1.L, nrp2.L, nrp2.S, pax3.L, pax3.S,
pax7.L, pax7.S, pde8a.L, pde8a.S, pnhd.L, pqbp1.L, ralb.L, ralb.S, rspo2.L, shcbp1.L, shcbp1.S, smad1.L, smad1.S, smad2.L, smurf1.L, stmn2.L, stmn2.S, syap1.L, syap1.S, tbxt.S, tpr.S, ventx1.2.S, ventx1.L, ventx1.S, ventx3.2.S,
zfp36l2.L, zfp36l2.S

Identifier: GO:0070848
Synonyms: response to growth factor stimulus
Parent terms: is a response to endogenous stimulus
Child terms with annotated genes: response to epidermal growth factor (10); cellular response to growth factor stimulus (77); response to transforming growth factor beta (12); response to BMP (16); response to fibroblast growth factor (29); response to nerve growth factor (2)
